Set: Congenital Nonbullous Ichthyosiform Erythroderma
Species: Homo sapiens
Database: Enrichr library GeDiPNet 2023
Set type: genes associated with a disease
Resource: http://gedipnet.bicnirrh.res.in/

Genes (21):
POMP, ERCC3, SDR9C7, ERCC2, ALOXE3, NIPAL4, PNPLA1, GTF2H5, CERS3, SPINK5, LIPN, GBA1, ALOX12B, SULT2B1, ABCA12, TARS1, COG7, LORICRIN, TGM1, ABHD5, CYP4F22
